# extrinsic component of membrane

Organism: Candida albicans SC5314
Source: Gene Ontology annotations
Aspect: cellular component
Evidence codes: ISS sequence or structural similarity

The component of a membrane consisting of gene products and protein complexes that are loosely bound to one of its surfaces, but not integrated into the hydrophobic region.

Genes annotated directly (1):
- CYR1 (adenylate cyclase): located in, ISS PMID:11694594

Further genes annotated to more specific terms (8):
- CAALFM_C701960WA (uncharacterized protein)
- CAG1 (guanine nucleotide-binding protein subunit alpha)
- CAALFM_C402670WA (beclin 1)
- VPS34 (phosphatidylinositol 3-kinase)
- VPS15 (ubiquitin-binding serine/threonine protein kinase)
- STE18 (Ste18p)
- GPA2 (guanine nucleotide-binding protein subunit alpha)
- STE4 (G protein subunit beta)

Identifier: GO:0019898
Synonyms: extrinsic to membrane; peripheral membrane protein
Parent terms: is a cellular anatomical structure; part of membrane
Child terms with annotated genes: phosphatidylinositol 3-kinase complex (3); extrinsic component of plasma membrane (4); extrinsic component of organelle membrane (1)
